Organism: Schizosaccharomyces pombe
Source: PomBase single-locus phenotype annotations

Genes whose perturbation gives this phenotype (1):
- mat2-Pi (silenced P-specific polypeptide Pi): mei1-B102 (unknown, Not assayed or wild type, Substance quantification) PMID:6948995

Phenotype: decreased cellular trehalose level during sporulation
A cell phenotype in which the amount of trehalose measured in a cell is lower than normal during sporulation.
Identifier: FYPO:0001504
Synonyms: reduced cellular trehalose level during sporulation
Parent terms: is a decreased cellular trehalose level
